Organism: Mus musculus
Source: TFLink, small- and large-scale evidence (part 3 of 4)

Targets, continued:
Mlxip, Mlycd, Mmaa, Mmab, Mmachc, Mmadhc, Mmd, Mmp11, Mmp14, Mmp17, Mmp23, Mmp27, Mmp28, Mmp9, Mmrn2, Mms19, Mms22l, Mnd1, Mnmip1, Mns1, Mnt, Moap1, Mob1a, Mob1b, Mob3a,
Mob3b, Mob3c, Mob4, Mocos, Mocs1, Mocs3, Mogat1, Mogs, Mon1b, Morc2a, Morc3, Morf4l1, Morf4l2, Morn1, Morn5, Mosmo, Mospd1, Mospd2, Mospd3, Mov10l1, Mpc1, Mpc2, Mpg, Mphosph10, Mphosph6,
Mphosph8, Mphosph9, Mplkip, Mpnd, Mpp1, Mpp2, Mpp7, Mprip, Mpst, Mpv17, Mpv17l, Mpv17l2, Mpz, Mpzl1, Mpzl2, Mpzl3, Mr1, Mrap, Mras, Mrc2, Mre11a, Mreg, Mrgbp, Mrgpre, Mrm1,
Mroh1, Mroh2a, Mroh7, Mroh8, Mrpl10, Mrpl12, Mrpl13, Mrpl14, Mrpl15, Mrpl16, Mrpl17, Mrpl18, Mrpl19, Mrpl2, Mrpl20, Mrpl21, Mrpl23, Mrpl24, Mrpl27, Mrpl28, Mrpl3, Mrpl30, Mrpl32, Mrpl33, Mrpl34,
Mrpl35, Mrpl36, Mrpl37, Mrpl39, Mrpl4, Mrpl40, Mrpl41, Mrpl43, Mrpl44, Mrpl45, Mrpl46, Mrpl47, Mrpl48, Mrpl49, Mrpl50, Mrpl51, Mrpl52, Mrpl54, Mrpl55, Mrpl57, Mrpl58, Mrps10, Mrps11, Mrps16, Mrps17,
Mrps18a, Mrps18b, Mrps18c, Mrps2, Mrps21, Mrps22, Mrps23, Mrps24, Mrps27, Mrps28, Mrps30, Mrps31, Mrps33, Mrps34, Mrps35, Mrps5, Mrps6, Mrps7, Mrps9, Mrrf, Mrs2, Mrtfa, Mrto4, Ms4a1, Ms4a10,
Ms4a14, Ms4a19, Ms4a4a, Ms4a7, Msantd2, Msh2, Msh3, Msh4, Msh5, Msh6, Msi2, Msl1, Msl2, Msl3, Msmb, Msmo1, Msn, Msrb3, Mst1, Mst1r, Msto1, Msx3, Mt-Cyb, Mt1, Mt2,
Mt3, Mta2, Mta3, Mtarc2, Mtbp, Mtch1, Mtch2, Mtcl1, Mtco2, Mtcp1, Mtdh, Mterf1b, Mterf3, Mterf4, Mtf1, Mtfmt, Mtfp1, Mtfr1, Mtfr1l, Mtfr2, Mtg1, Mtg2, Mthfd1l, Mthfd2, Mthfd2l,
Mthfr, Mthfsd, Mtif3, Mtln, Mtm1, Mtmr11, Mtmr12, Mtmr14, Mtmr2, Mtmr3, Mtmr4, Mtmr6, Mtnap1, Mtnd2, Mtnd6, Mtnr1b, Mtor, Mtpn, Mtres1, Mtrex, Mtrr, Mtss1, Mtss2, Mttp, Mturn,
Mtus1, Mtus2, Mtx1, Mtx3, Muc1, Muc13, Muc17, Muc2, Mul1, Mus81, Mustn1, Mutyh, Mvb12a, Mvb12b, Mvd, Mvk, Mvp, Mx1, Mx2, Mxd1, Mxd3, Mxd4, Mxi1, Mxra8, Myadml2,
Mybbp1a, Mybl2, Mybpc2, Mybphl, Myc, Mycbp, Mycbp2, Mycl, Myd88, Mydgf, Myef2, Myg1, Myh10, Myh14, Myh3, Myh7, Myh7b, Myh9, Myl1, Myl12a, Myl12b, Myl4, Myl6, Myl6b, Mylip,
Mylk3, Mylpf, Mynn, Myo10, Myo15a, Myo18a, Myo18b, Myo19, Myo1b, Myo1c, Myo1d, Myo1g, Myo1h, Myo3a, Myo3b, Myo5a, Myo5c, Myo6, Myo7a, Myo9a, Myo9b, Myocos, Myog, Myom3, Mysm1,
Myt1, Myzap, Mzb1, Mzt1, Mzt2, N4bp2, N4bp2l1, N4bp2l2, N4bp3, Naa10, Naa12, Naa15, Naa16, Naa25, Naa30, Naa35, Naa38, Naa40, Naa50, Naa60, Naa80, Naaa, Nab1, Nab2, Nabp1,
Nabp2, Naca, Nacc2, Nadk, Nadk2, Nadsyn1, Nae1, Naf1, Naga, Nagk, Naglu, Nagpa, Nampt, Nanos1, Nanos2, Nanp, Nans, Nap1l1, Nap1l4, Napa, Napb, Napepld, Napsa, Narf, Nars1,
Nars2, Nasp, Nat10, Nat2, Nat8f1, Nat8l, Nat9, Natd1, Nav1, Nav2, Naxd, Naxe, Nbeal1, Nbeal2, Nbl1, Nbn, Nbr1, Ncald, Ncapd2, Ncapg, Ncapg2, Ncaph, Ncaph2, Ncbp1, Ncbp2,
Ncbp2as2, Ncdn, Nceh1, Ncf1, Ncf2, Ncf4, Nck1, Nckap1, Nckap1l, Nckap5, Nckap5l, Nckipsd, Ncln, Ncoa1, Ncoa2, Ncoa4, Ncoa5, Ncoa6, Ncoa7, Ncor2, Ncs1, Ncstn, Ndc1, Ndc80, Nde1,
Ndel1, Ndfip1, Ndfip2, Ndnf, Ndor1, Ndrg1, Ndrg2, Ndrg4, Ndst2, Ndufa1, Ndufa11, Ndufa12, Ndufa13, Ndufa3, Ndufa5, Ndufa6, Ndufa7, Ndufab1, Ndufaf4, Ndufaf5, Ndufaf6, Ndufaf7, Ndufaf8, Ndufb11, Ndufb4,
Ndufb5, Ndufb7, Ndufb8, Ndufb9, Ndufc1, Ndufc2, Ndufs1, Ndufs2, Ndufs3, Ndufs5, Ndufs7, Ndufs8, Ndufv1, Ndufv2, Ndufv3, Nebl, Necab1, Necap1, Necap2, Nectin1, Nectin2, Nectin3, Nedd1, Nedd4, Nedd8,
Nedd9, Nefl, Neil2, Nek1, Nek10, Nek11, Nek2, Nek3, Nek4, Nek6, Nek7, Nek8, Nek9, Nelfa, Nelfb, Nelfcd, Nelfe, Nell1, Nemf, Nemp1, Nemp2, Net1, Neu1, Neurl1a, Neurl1b,
Neurl2, Neurl3, Neurl4, Neurod1, Neurog1, Neurog3, Nexn, Nf1, Nf2, Nfasc, Nfat5, Nfatc2, Nfatc3, Nfe2l1, Nfe2l2, Nfia, Nfic, Nfix, Nfkb1, Nfkb2, Nfkbia, Nfkbib, Nfkbid, Nfkbil1, Nfkbiz,
Nfrkb, Nfs1, Nfu1, Nfx1, Nfxl1, Nfya, Nfyb, Nfyc, Ngb, Ngdn, Ngef, Ngly1, Ngrn, Nherf1, Nherf2, Nhlrc1, Nhlrc2, Nhlrc3, Nhp2, Nhsl1, Niban1, Niban2, Niban3, Nicol1, Nid2,
Nif3l1, Nifk, Nin, Ninj1, Ninj2, Ninl, Nip7, Nipa2, Nipal3, Nipal4, Nipbl, Nipsnap2, Nisch, Nit1, Nit2, Nkapd1, Nkd2, Nkg7, Nkiras1, Nkiras2, Nkrf, Nktr, Nkx1-1, Nkx1-2, Nkx6-1,
Nkx6-3, Nle1, Nlgn1, Nlgn2, Nlk, Nln, Nlrc3, Nlrc5, Nlrp1b, Nmbr, Nmd3, Nme1, Nme2, Nme3, Nme4, Nme6, Nme7, Nmi, Nmnat1, Nmnat2, Nmral1, Nmrk1, Nmt1, Nmt2, Nnmt,
Noazfp, Nob1, Noc2l, Noc3l, Noc4l, Noct, Nod1, Nod2, Nog, Nol10, Nol11, Nol12, Nol4l, Nol7, Nol8, Nol9, Nolc1, Nom1, Nomo1, Nono, Nop10, Nop16, Nop2, Nop53, Nop56,
Nop58, Nop9, Nopchap1, Nos1ap, Nos2, Nosip, Notch1, Notch3, Notch4, Notum, Noxa1, Noxo1, Noxred1, Npas2, Npas4, Npat, Npb, Npc1, Npcd, Npepl1, Npepps, Npffr2, Nphp4, Nploc4, Npm1,
Npm2, Npm3, Npnt, Nppb, Nppc, Npr2, Nprl2, Nprl3, Npsr1, Nptn, Npy2r, Nqo2, Nr1d1, Nr1d2, Nr1h2, Nr1h3, Nr2c1, Nr2c2, Nr2e3, Nr2f1, Nr2f2, Nr2f6, Nr3c2, Nr4a1, Nr4a2,
Nr4a3, Nr5a1, Nr5a2, Nr6a1, Nrarp, Nras, Nrbf2, Nrdc, Nrep, Nrf1, Nrg1, Nrg2, Nrg4, Nrip1, Nrm, Nrn1, Nrp1, Nrp2, Nrros, Nrtn, Nrxn1, Nrxn2, Nsa2, Nsd1, Nsd2,
Nsd3, Nsf, Nsg1, Nsg2, Nsl1, Nsmaf, Nsmce1, Nsmce2, Nsmce3, Nsmce4a, Nsrp1, Nsun2, Nsun3, Nsun4, Nsun6, Nsun7, Nt5c, Nt5c2, Nt5c3, Nt5c3b, Nt5dc1, Nt5dc3, Nt5e, Nt5m, Ntan1,
Ntaq1, Ntmt1, Ntn1, Ntn3, Ntng2, Ntpcr, Ntrk1, Ntrk3, Nts, Ntsr1, Nuak1, Nuak2, Nub1, Nubp1, Nubp2, Nubpl, Nucb1, Nucb2, Nucks1, Nucleolin, Nudcd2, Nudcd3, Nudt1, Nudt13, Nudt14,
Nudt16, Nudt16l1, Nudt17, Nudt18, Nudt19, Nudt21, Nudt22, Nudt3, Nudt4, Nudt5, Nudt6, Nudt9, Nuf2, Nuggc, Numa1, Numb, Numbl, Nup107, Nup133, Nup153, Nup155, Nup160, Nup188, Nup210, Nup214,
Nup35, Nup37, Nup42, Nup43, Nup50, Nup54, Nup58, Nup62cl, Nup85, Nup88, Nusap1, Nutf2, Nvl, Nwd2, Nxf1, Nxn, Nxnl1, Nxpe2, Nxpe3, Nxpe5, Nxph1, Nyap1, Oard1, Oas1d, Oasl1,
Oasl2, Oaz1, Obi1, Obox6, Obsl1, Ocel1, Ociad1, Ociad2, Ocln, Ocm, Ocstamp, Odad1, Odad2, Odad3, Odad4, Odaph, Odc1, Odf2, Odf2l, Odr4, Oga, Ogdh, Ogdhl, Ogfod1, Ogfod2,
Ogfod3, Ogfr, Ogfrl1, Ogg1, Ogt, Oit3, Ola1, Olah, Olfm1, Olfm2, Olfm4, Olfml3, Olig2, Olig3, Omt2a, Onecut1, Onecut2, Ooep, Oosp1, Opa1, Opa3, Opn3, Oprd1, Oprk1, Oprm1,
Optn, Or10ak14, Or10ak7, Or10g6, Or10j3, Or10j5, Or10j7, Or12j3, Or13c3, Or13c7b, Or13e8, Or13j1, Or14j7, Or1ad1, Or1i2, Or1o3, Or2a25, Or2a51, Or2a57, Or2ag19, Or2b11, Or2b28, Or2b6, Or2d3b, Or2f1b,
Or2h2, Or2l13b, Or2t45, Or2w2, Or2y6, Or3a1d, Or4a69, Or4a79, Or4c10, Or4c11b, Or4c12, Or4c127, Or4c15, Or4f61, Or4f62, Or51a10, Or51ah3, Or51b4, Or51g2, Or51k1, Or51v14, Or52ab7, Or52b3, Or52e5, Or52e8b,
Or52h7, Or52i2, Or52z13, Or5ac23, Or5af1, Or5b120, Or5b123, Or5be3, Or5d14, Or5k1, Or5k15, Or5m10, Or5m11b, Or5p51, Or5p58, Or5w17, Or6c2b, Or6f2, Or7e170, Or7g18, Or7g32, Or8b36, Or8b41, Or8b46, Or8b54,
Or8g19, Or8h8, Or8j3, Or8k25, Or8k33, Or8s16, Or8s8, Or9i1, Or9q1, Or9s14, Orai1, Orai2, Orc1, Orc2, Orc3, Orc4, Orc5, Orc6, Ormdl2, Ormdl3, Os9, Osbp, Osbp2, Osbpl10, Osbpl11,
Osbpl1a, Osbpl2, Osbpl3, Osbpl5, Osbpl7, Osbpl8, Osbpl9, Oser1, Osgep, Osgin1, Osgin2, Osm, Ostf1, Ostm1, Otop2, Otop3, Otos, Otub1, Otud1, Otud3, Otud4, Otud5, Otud6b, Otud7a, Otud7b,
Otulin, Otulinl, Otx1, Ovol1, Ovol2, Oxa1l, Oxct1, Oxct2b, Oxgr1, Oxld1, Oxnad1, Oxr1, Oxsm, Oxsr1, P2rx2, P2rx3, P2rx4, P2rx5, P2rx6, P2rx7, P2ry12, P2ry14, P2ry2, P3h1, P3h3,
P3h4, P4ha2, P4hb, P4htm, Pa2g4, Pabpc1, Pabpc1l, Pabpc4, Pabpn1, Pacc1, Pacrgl, Pacs1, Pacs2, Pacsin1, Pacsin2, Pacsin3, Padi4, Padi6, Paf1, Pafah1b1, Pafah1b2, Pafah1b3, Pafah2, Pag1, Pagr1b,
Paics, Paip1, Paip2, Paip2b, Pak1ip1, Pak2, Pak3, Pak4, Pak6, Palb2, Pald1, Palld, Pals1, Pals2, Pam, Pam16, Pamr1, Pan3, Pank2, Pank3, Pank4, Panx1, Papola, Papolg, Papss1,
Paqr5, Paqr6, Paqr7, Paqr8, Pard3, Pard3b, Pard6a, Pard6b, Pard6g, Parg, Park7, Parn, Parp11, Parp12, Parp2, Parp3, Parp6, Parp8, Parp9, Pars2, Parva, Parvb, Parvg, Pask, Pate1,
Pate2, Patj, Patl1, Patz1, Pawr, Pax1, Pax2, Pax5, Pax6, Paxbp1, Paxip1, Paxx, Pbk, Pbld1, Pbld2, Pbp2, Pbrm1, Pbx1, Pbx2, Pbx3, Pbx4, Pbxip1, Pcbp1, Pcbp3, Pcbp4,
Pcca, Pccb, Pcdh1, Pcdh15, Pcdh17, Pcdh19, Pcdh20, Pcdh7, Pcdh8, Pcdhac2, Pcdhb15, Pcdhb18, Pcdhb22, Pcdhga1, Pcdhga12, Pcdhga4, Pcdhgb4, Pcdhgb7, Pcdhgc5, Pced1a, Pced1b, Pcf11, Pcgf1, Pcgf2, Pcgf3,
Pcgf5, Pcgf6, Pcid2, Pcif1, Pck1, Pclaf, Pcm1, Pcmt1, Pcmtd1, Pcmtd2, Pcna, Pcnp, Pcnx2, Pcnx3, Pcnx4, Pcolce, Pcolce2, Pcp4, Pcsk4, Pcsk5, Pcx, Pcyox1, Pcyox1l, Pcyt1a, Pcyt1b,
Pcyt2, Pdap1, Pdcd1, Pdcd11, Pdcd2, Pdcd2l, Pdcd4, Pdcd5, Pdcd6ip, Pdcd7, Pdcl, Pdcl3, Pde10a, Pde11a, Pde12, Pde1b, Pde1c, Pde3b, Pde4a, Pde4b, Pde4c, Pde4d, Pde4dip, Pde5a, Pde6a,
Pde6c, Pde6g, Pde7a, Pde7b, Pde8a, Pde9a, Pdf, Pdgfa, Pdgfc, Pdgfra, Pdha1, Pdhb, Pdhx, Pdia2, Pdia3, Pdia4, Pdia5, Pdia6, Pdik1l, Pdk1, Pdk2, Pdk3, Pdlim1, Pdlim2, Pdlim4,
Pdlim5, Pdlim7, Pdp1, Pdp2, Pdpk1, Pdpr, Pdrg1, Pds5a, Pds5b, Pdss1, Pdxdc1, Pdxk, Pdyn, Pdzd2, Pdzd4, Pdzd9, Pdzk1, Pdzph1, Pea15a, Pebp1, Pebp4, Pecam1, Peds1, Pef1, Peli1,
Peli3, Pelo, Pelp1, Pemt, Penk, Pepd, Per1, Per2, Per3, Perm1, Pes1, Pet100, Pet117, Pex1, Pex10, Pex11a, Pex11b, Pex11g, Pex12, Pex13, Pex16, Pex26, Pex3, Pex5, Pex5l,
Pex6, Pfas, Pfdn1, Pfdn2, Pfdn4, Pfdn5, Pfkfb2, Pfkfb3, Pfkfb4, Pfkl, Pfkm, Pfkp, Pfn1, Pfn2, Pfpl, Pgam1, Pgam5, Pgap1, Pgap2, Pgap3, Pgap6, Pgbd5, Pgd, Pgf, Pgghg,
Pggt1b, Pgk1, Pgls, Pgm1, Pgm2l1, Pgm3, Pgp, Pgpep1, Pgpep1l, Pgrmc2, Pgs1, Phactr2, Phactr4, Phax, Phb1, Phb2, Phc3, Pheta1, Pheta2, Phf1, Phf11, Phf11a, Phf11b, Phf13, Phf14,
Phf19, Phf2, Phf20, Phf20l1, Phf21a, Phf21b, Phf23, Phf24, Phf3, Phf5a, Phf6, Phf7, Phf8, Phgdh, Phip, Phka2, Phkb, Phkg2, Phlda1, Phlda3, Phldb1, Phldb2, Phldb3, Phlpp1, Phospho1,
Phospho2, Phpt1, Phrf1, Phtf2, Phxr2, Phxr4, Phyh, Phyhd1, Phyhip, Phykpl, Pi4k2a, Pi4k2b, Pi4ka, Pi4kb, Pias1, Pias2, Pias3, Pias4, Picalm, Pick1, Pid1, Pidd1, Pierce2, Piezo1, Piezo2,
Piga, Pigb, Pigc, Pigf, Pigk, Pigl, Pigm, Pign, Pigo, Pigp, Pigq, Pigr, Pigs, Pigv, Pigw, Pigx, Pigyl, Pigz, Pih1d1, Pih1d2, Pik3ap1, Pik3c2b, Pik3c2g, Pik3c3, Pik3ca,
Pik3cb, Pik3cd, Pik3cg, Pik3ip1, Pik3r1, Pik3r2, Pik3r3, Pik3r5, Pik3r6, Pikfyve, Pilrb2, Pim2, Pim3, Pimreg, Pin1rt1, Pin4, Pinx1, Pip4k2a, Pip4k2b, Pip4k2c, Pip4p1, Pip5k1a, Pip5k1b, Pip5k1c, Pip5kl1,
Pipox, Pisd, Pithd1, Pitpna, Pitpnb, Pitpnc1, Pitpnm1, Pitpnm2, Pitpnm3, Pitrm1, Pitx2, Pitx3, Pja2, Pjvk, Pkd1l1, Pkd1l2, Pkd2l2, Pkib, Pkig, Pkm, Pkmyt1, Pkn1, Pkn2, Pkn3, Pknox1,
Pkp3, Pkp4, Pla2g12a, Pla2g12b, Pla2g15, Pla2g2e, Pla2g4a, Pla2g4f, Pla2g6, Pla2r1, Plaa, Plaat3, Plag1, Plagl1, Plat, Plaur, Plbd1, Plbd2, Plcb2, Plcd1, Plcd3, Plcd4, Plce1, Plcg1, Plcg2,
Plch1, Plch2, Plcl1, Plcl2, Plcxd2, Plcxd3, Pld1, Pld3, Pld4, Pld5, Pld6, Plec, Plek, Plekha1, Plekha2, Plekha3, Plekha4, Plekha7, Plekha8, Plekhb1, Plekhb2, Plekhd1, Plekhf2, Plekhg1, Plekhg2,
Plekhg3, Plekhg5, Plekhh1, Plekhh3, Plekhj1, Plekhm1, Plekhm2, Plekhm3, Plekho1, Plekho2, Plgrkt, Plin2, Plin3, Plin5, Plk1, Plk2, Plk3, Plk4, Plk5, Pln, Plod1, Plod2, Plod3, Plp2, Plpp1,
Plpp5, Plpp6, Plppr2, Plppr3, Plppr5, Plrg1, Pls1, Plscr1, Plscr1l1, Plscr2, Plscr3, Pltp, Plxdc2, Plxna2, Plxna3, Plxnb1, Plxnb2, Plxnc1, Pm20d2, Pmaip1, Pmepa1, Pml, Pmm1, Pmm2, Pmpca,
Pmpcb, Pms1, Pms2, Pmvk, Pnisr, Pnkd, Pnkp, Pnma8b, Pnmt, Pnn, Pno1, Pnpla2, Pnpla6, Pnpla7, Pnpla8, Pnpo, Pnpt1, Pnrc1, Pnrc2, Poc1a, Poc1b, Podn, Podnl1, Podxl, Podxl2,
Pofut4, Pogk, Poglut1, Poglut3, Pogz, Pola1, Pola2, Polb, Pold1, Pold2, Pold3, Poldip2, Poldip3, Pole, Pole2, Pole3, Pole4, Polg, Polg2, Polh, Poli, Polk, Poll, Polm, Poln,
Polq, Polr1a, Polr1b, Polr1c, Polr1e, Polr1f, Polr1g, Polr1h, Polr1has, Polr2a, Polr2b, Polr2e, Polr2g, Polr2h, Polr2i, Polr2j, Polr2k, Polr2l, Polr2m, Polr3a, Polr3b, Polr3c, Polr3d, Polr3e, Polr3f,
Polr3gl, Polr3h, Polr3k, Polrmt, Pom121, Pom121l2, Pomgnt1, Pomk, Pomp, Pomt1, Pomt2, Pon2, Pop1, Pop5, Por, Postn, Pot1a, Pot1b, Pou2af1, Pou2af3, Pou2f1, Pou2f2, Pou4f1, Pou5f1, Pou6f1,
Ppa1, Ppa2, Ppan, Ppara, Ppard, Ppat, Ppcs, Ppdpf, Ppfia1, Ppfia3, Ppfia4, Ppfibp1, Ppfibp2, Pphln1, Ppia, Ppib, Ppic, Ppid, Ppie, Ppif, Ppih, Ppil1, Ppil3, Ppil6, Ppip5k1,
Ppip5k2, Ppm1a, Ppm1b, Ppm1d, Ppm1e, Ppm1f, Ppm1g, Ppm1h, Ppm1j, Ppm1l, Ppm1m, Ppm1n, Ppme1, Ppox, Ppp1ca, Ppp1cb, Ppp1cc, Ppp1r10, Ppp1r11, Ppp1r12a, Ppp1r12b, Ppp1r12c, Ppp1r13b, Ppp1r13l, Ppp1r14a,
Ppp1r14b, Ppp1r15a, Ppp1r15b, Ppp1r16a, Ppp1r16b, Ppp1r18, Ppp1r1b, Ppp1r1c, Ppp1r2, Ppp1r21, Ppp1r35, Ppp1r37, Ppp1r3b, Ppp1r3c, Ppp1r3e, Ppp1r3f, Ppp1r3g, Ppp1r42, Ppp1r7, Ppp1r8, Ppp1r9b, Ppp2ca, Ppp2cb, Ppp2r1a, Ppp2r1b,
Ppp2r2a, Ppp2r2b, Ppp2r2d, Ppp2r3a, Ppp2r3c, Ppp2r3d, Ppp2r5a, Ppp2r5b, Ppp2r5d, Ppp2r5e, Ppp3ca, Ppp3cc, Ppp3r1, Ppp4c, Ppp4r1, Ppp4r2, Ppp4r3a, Ppp4r3b, Ppp4r4, Ppp5c, Ppp6c, Ppp6r1, Pprc1, Ppt1, Ppt2,
Pptc7, Ppwd1, Pradc1, Prag1, Pram1, Pramel26, Pramel27, Pramel5, Pramel6, Prc1, Prcd, Prcp, Prdm1, Prdm11, Prdm14, Prdm15, Prdm16, Prdm4, Prdm9, Prdx1, Prdx2, Prdx3, Prdx5, Prdx6, Preb,
Prelid1, Prelid2, Prelid3a, Prelid3b, Prep, Prepl, Prex1, Prf1, Prh1, Prickle1, Prickle2, Prickle3, Prickle4, Prim1, Prim2, Primpol, Prkaa1, Prkaa2, Prkab1, Prkab2, Prkaca, Prkacb, Prkag2, Prkar1a, Prkar1b,
Prkar2a, Prkar2b, Prkca, Prkcb, Prkcd, Prkce, Prkcg, Prkch, Prkci, Prkcq, Prkcsh, Prkcz, Prkd2, Prkd3, Prkdc, Prkg1, Prkra, Prkrip1, Prkx, Prl2c1, Prl7b1, Prlr, Prm1, Prmt3, Prmt5,
Prmt6, Prmt7, Prn, Prnd, Prnp, Procr, Prodh, Prok2, Prop1, Prorp, Proser1, Proser3, Prpf18, Prpf19, Prpf3, Prpf31, Prpf38a, Prpf38b, Prpf39, Prpf4, Prpf40a, Prpf40b, Prpf4b, Prpf6, Prpf8,
Prph2, Prps1l3, Prpsap1, Prpsap2, Prr11, Prr12, Prr14, Prr14l, Prr16, Prr29, Prr3, Prr30, Prr5, Prr7, Prrc1, Prrc2a, Prrc2b, Prrc2c, Prrg1, Prrg2, Prrg4, Prrt1, Prrx2, Prss16, Prss21,
Prss28, Prss36, Prss41, Prss42, Prss43, Prss46, Prss57, Prss8, Prtn3, Prune1, Prune2, Prx, Prxl2a, Prxl2b, Prxl2c, Psap, Psat1, Psd3, Psd4, Psen1, Psen2, Psenen, Psg21, Psip1, Psma1,
Psma2, Psma4, Psma6, Psma7, Psmb1, Psmb2, Psmb3, Psmb4, Psmb6, Psmb7, Psmb8, Psmb9, Psmc1, Psmc2, Psmc3, Psmc3ip, Psmc4, Psmc6, Psmd1, Psmd10, Psmd12, Psmd13, Psmd14, Psmd2, Psmd3,
Psmd4, Psmd5, Psmd6, Psmd7, Psmd8, Psmd9, Psme1, Psme2, Psme3, Psme3ip1, Psme4, Psmg1, Psmg3, Pspc1, Psph, Psrc1, Pstk, Ptafr, Ptbp1, Ptbp2, Ptbp3, Ptcd1, Ptcd3, Ptch1, Ptdss1,
Ptdss2, Pten, Ptgdr2, Ptges, Ptges2, Ptges3, Ptges3l, Ptgfrn, Ptgr1, Ptgr2, Ptgr3, Ptgs2, Pth1r, Ptk2, Ptk2b, Ptk7, Ptma, Ptov1, Ptp4a1, Ptp4a2, Ptp4a3, Ptpa, Ptpn1, Ptpn11, Ptpn12,
Ptpn18, Ptpn2, Ptpn21, Ptpn22, Ptpn23, Ptpn4, Ptpn5, Ptpn6, Ptpn7, Ptpn9, Ptpra, Ptprc, Ptprcap, Ptprd, Ptprf, Ptprg, Ptprj, Ptprn2, Ptpro, Ptprs, Ptpru, Ptrh1, Ptrh2, Ptrhd1, Pts,
Pttg1, Pttg1ip, Pttg1ip2, Pudp, Pum2, Pum3, Pura, Purb, Purg, Pus1, Pus10, Pus3, Pus7, Pus7l, Pusl1, Pvr, Pwp1, Pwp2, Pwwp2a, Pwwp2b, Pwwp3a, Pxdn, Pxk, Pxn, Pxt1,
Pycard, Pycr2, Pygb, Pygm, Pygo1, Pygo2, Pym1, Pyroxd1, Pyurf, Pyy, Qdpr, Qki, Qpctl, Qrfprl, Qrich1, Qrich2, Qser1, Qsox1, Qtgal, Qtman, Qtrt1, Qtrt2, R3hcc1, R3hcc1l, R3hdm1,
R3hdm2, Rab10, Rab11a, Rab11b, Rab11fip1, Rab11fip2, Rab11fip3, Rab11fip4, Rab13, Rab14, Rab1a, Rab1b, Rab21, Rab22a, Rab23, Rab24, Rab26, Rab27a, Rab28, Rab29, Rab2b, Rab30, Rab31, Rab32, Rab33a,
Rab34, Rab35, Rab36, Rab3a, Rab3b, Rab3c, Rab3d, Rab3gap1, Rab3gap2, Rab3il1, Rab3ip, Rab40b, Rab40c, Rab42, Rab43, Rab44, Rab4b, Rab5a, Rab5b, Rab5c, Rab5if, Rab6a, Rab7, Rab7b, Rab8a,
Rab9, Rabep1, Rabep2, Rabepk, Rabgap1, Rabgap1l, Rabgef1, Rabggta, Rabggtb, Rabif, Rabl2, Rabl3, Rabl6, Rac1, Rac2, Racgap1, Rack1, Rad1, Rad17, Rad18, Rad21, Rad23a, Rad50, Rad51, Rad51ap1,
Rad51b, Rad51c, Rad51d, Rad52, Rad54l, Rad54l2, Rad9a, Rad9b, Radil, Rae1, Raf1, Rai1, Rai14, Rai2, Rala, Ralb, Ralbp1, Ralgapa2, Ralgapb, Ralgds, Ralgps1, Ralgps2, Raly, Ramac, Ramp2,
Ramp3, Ran, Ranbp1, Ranbp17, Ranbp2, Ranbp3, Ranbp9, Rangap1, Rangrf, Rap1b, Rap1gap, Rap1gds1, Rap2a, Rap2c, Rapgef1, Rapgef2, Rapgef3, Rapgef4, Rapgef6, Rapgefl1, Raph1, Rapsn, Rara, Rarg, Rars1,
Rars2, Rasa1, Rasa2, Rasa3, Rasa4, Rasal1, Rasal2, Rasal3, Rasd2, Rasgef1a, Rasgef1b, Rasgef1c, Rasgrf2, Rasgrp1, Rasgrp2, Rasgrp3, Rasgrp4, Rasl10a, Rasl10b, Rasl11a, Rasl11b, Rasl2-9, Rassf1, Rassf2, Rassf3,
Rassf5, Rassf6, Rassf8, Raver1, Raver2, Rb1, Rb1cc1, Rbak, Rbbp4, Rbbp6, Rbbp7, Rbbp8, Rbbp8nl, Rbck1, Rbfa, Rbfox2, Rbfox3, Rbis, Rbks, Rbl1, Rbl2, Rbm10, Rbm12b1, Rbm14, Rbm15,
Rbm15b, Rbm17, Rbm18, Rbm19, Rbm20, Rbm22, Rbm25, Rbm26, Rbm27, Rbm28, Rbm3, Rbm33, Rbm38, Rbm39, Rbm43, Rbm44, Rbm45, Rbm47, Rbm48, Rbm4b, Rbm5, Rbm6, Rbm7, Rbms1, Rbms2,
Rbmx, Rbmxl1, Rbp2, Rbp3, Rbp4, Rbpj, Rbpms, Rbpms2, Rbsn, Rc3h1, Rc3h2, Rcan1, Rcan2, Rcan3, Rcbtb1, Rcbtb2, Rcc1, Rcc1l, Rcc2, Rccd1, Rce1, Rchy1, Rcl1, Rcor1, Rcor2,
Rcor3, Rcsd1, Rdh10, Rdh11, Rdh13, Rdh16, Rdh5, Rdh8, Rdm1, Rdx, Rec114, Reck, Recql, Recql4, Recql5, Reep3, Reep5, Reep6, Rela, Relb, Relch, Rell2, Reln, Relt, Rem2,
Ren1, Renbp, Rep15, Repin1, Reps1, Reps2, Rer1, Rere, Rerg, Rest, Retn, Retreg1, Retreg2, Retreg3, Retsat, Rev1, Rev3l, Rex1bd, Rexo2, Rexo4, Rexo5, Rfc1, Rfc3, Rfc4, Rfc5,
Rfesd, Rffl, Rfk, Rflna, Rfng, Rfpl4, Rft1, Rftn1, Rfx1, Rfx2, Rfx3, Rfx4, Rfx5, Rfx7, Rfxank, Rfxap, Rgcc, Rgl1, Rgl2, Rgp1, Rgs1, Rgs10, Rgs12, Rgs13, Rgs14,
Rgs16, Rgs19, Rgs2, Rgs22, Rgs3, Rgs6, Rgs7, Rgs8, Rgs9, Rgs9bp, Rhbdd1, Rhbdd2, Rhbdd3, Rhbdf1, Rhbdf2, Rhbdl1, Rhbdl2, Rhbdl3, Rhcg, Rhd, Rheb, Rhebl1, Rhno1, Rhoa, Rhob,
Rhobtb1, Rhobtb3, Rhoc, Rhod, Rhof, Rhog, Rhoh, Rhoj, Rhoq, Rhot1, Rhot2, Rhpn2, Ribc1, Ribc2, Ric1, Ric8a, Ric8b, Rictor, Rida, Rif1, Rilpl1, Rilpl2, Rimklb, Rims3, Rin1,
Rin3, Ring1, Rinl, Rint1, Riok2, Riok3, Riox1, Riox2, Ripk1, Ripk2, Ripk3, Ripor2, Ripor3, Ripply3, Rit1, Rita1, Rlbp1, Rlf, Rlim, Rmc1, Rmdn1, Rmdn3, Rmi1, Rmnd1, Rmnd5a,
Rmnd5b, Rmp64, Rnase10, Rnase2a, Rnase4, Rnaseh1, Rnaseh2a, Rnaseh2b, Rnaseh2c, Rnasek, Rnasel, Rnd1, Rnd2, Rnd3, Rnf10, Rnf103, Rnf113a1, Rnf114, Rnf115, Rnf121, Rnf122, Rnf123, Rnf125, Rnf126, Rnf128,
Rnf130, Rnf138, Rnf139, Rnf14, Rnf141, Rnf144a, Rnf145, Rnf146, Rnf149, Rnf150, Rnf151, Rnf157, Rnf166, Rnf167, Rnf168, Rnf169, Rnf17, Rnf170, Rnf182, Rnf183, Rnf185, Rnf187, Rnf19a, Rnf19b, Rnf2,
Rnf20, Rnf207, Rnf208, Rnf213, Rnf214, Rnf215, Rnf216, Rnf220, Rnf227, Rnf24, Rnf31, Rnf32, Rnf38, Rnf39, Rnf4, Rnf40, Rnf41, Rnf43, Rnf44, Rnf5, Rnf6, Rnf7, Rnf8, Rnft1, Rnft2,
Rngtt, Rnh1, Rnmt, Rnpc3, Rnpepl1, Ro60, Robo3, Rock1, Rogdi, Rom1, Romo1, Ropn1l, Rora, Rorb, Rp1l1, Rp9, Rpa1, Rpa3, Rpain, Rpap1, Rpap2, Rpe, Rpe65, Rpf1, Rpf2,
Rpgrip1, Rpgrip1l, Rph3a, Rph3al, Rpia, Rpl10, Rpl10a, Rpl10l, Rpl11, Rpl12, Rpl13a, Rpl14, Rpl15, Rpl18, Rpl19, Rpl21, Rpl22, Rpl22l1, Rpl23, Rpl23a, Rpl24, Rpl26, Rpl27, Rpl28, Rpl29,
Rpl3, Rpl30, Rpl31, Rpl32, Rpl34, Rpl35, Rpl35a, Rpl36, Rpl36a, Rpl37a, Rpl38, Rpl39l, Rpl4, Rpl41, Rpl5, Rpl6, Rpl7, Rpl7a, Rpl7l1, Rpl9, Rplp0, Rplp2, Rpn1, Rpn2, Rpp14,
Rpp25l, Rpp38, Rprd1b, Rprd2, Rprml, Rps10, Rps11, Rps12, Rps14, Rps15, Rps16, Rps17, Rps19, Rps19bp1, Rps2, Rps20, Rps21, Rps23, Rps23rg1, Rps24, Rps25, Rps26, Rps27, Rps27a, Rps27l,
Rps28, Rps29, Rps3a1, Rps4x, Rps5, Rps6, Rps6ka1, Rps6ka2, Rps6ka4, Rps6ka5, Rps6kb1, Rps6kb2, Rps6kc1, Rps6kl1, Rps7, Rps8, Rps9, Rpsa, Rptor, Rpusd1, Rpusd4, Rrad, Rragb, Rragc, Rragd,
Rras, Rras2, Rrbp1, Rreb1, Rrm1, Rrm2, Rrm2b, Rrn3, Rrp1, Rrp12, Rrp15, Rrp1b, Rrp36, Rrp7a, Rrp8, Rrp9, Rrs1, Rsad1, Rsbn1, Rsbn1l, Rsf1, Rskr, Rsl1, Rsl1d1, Rsl24d1,
Rsph3a, Rsph3b, Rsph4a, Rsph6a, Rspo4, Rspry1, Rsrc1, Rsrc2, Rsrp1, Rtca, Rtel1, Rtf1, Rtf2, Rtkn2, Rtl5, Rtl8c, Rtl9, Rtn2, Rtn4, Rtn4ip1, Rtn4r, Rtn4rl2, Rtp4, Rtraf, Rubcn,
Rubcnl, Rufy1, Rufy2, Rufy3, Rufy4, Rundc1, Rundc3a, Rundc3b, Runx2, Runx3, Rusc1, Rusc2, Ruvbl1, Ruvbl2, Rwdd2a, Rwdd2b, Rwdd4a, Rxfp1, Rxfp2, Rxfp3, Rxfp4, Rxrb, Rxylt1, Rybp, Ryk,
Ryr1, Ryr2, Ryr3, S100a1, S100a11, S100a16, S100a3, S100a4, S100a6, S100a7a, S100pbp, S1pr1, S1pr2, S1pr3, S1pr5, Saal1, Sack1a, Sack1d, Sack1f, Sack1g, Sacm1l, Sacs, Sae1, Safb, Safb2,
Sag, Sall2, Sall3, Sall4, Samd1, Samd10, Samd13, Samd15, Samd4, Samd5, Samd8, Samhd1, Samm50, Samsn1, Samtor, Sanbr, Sap25, Sap30, Sap30bp, Sapcd2, Sar1a, Sar1b, Saraf, Sardh, Sarm1,
Sarnp, Sars1, Sart1, Sart3, Sash1, Sash3, Sass6, Sat1, Satb1, Satb2, Sav1, Saxo1, Saxo2, Saysd1, Sbds, Sbf1, Sbf2, Sbk1, Sbk2, Sbno1, Sc5d, Scaf1, Scaf11, Scaf4, Scaf8,
Scamp1, Scamp3, Scamp4, Scamp5, Scand1, Scap, Scarb1, Scarb2, Sccpdh, Scd1, Scd4, Scel, Scfd1, Scfd2, Scg2, Scg5, Scgb1a1, Scgb1b30, Scgb1c1, Schip1, Sclt1, Scly, Scmh1, Scml2, Scml4,
Scn1b, Scn2a, Scn2b, Scn4b, Scn5a, Scn8a, Scnn1a, Scnn1g, Sco2, Scoc, Scp2, Scpep1, Scrib, Scrn1, Scrn3, Scrt1, Scrt2, Scube1, Scube3, Scyl1, Scyl2, Scyl3, Sdad1, Sdc1, Sdc3,
Sdc4, Sde2, Sdf2, Sdf4, Sdha, Sdhaf2, Sdhaf3, Sdhaf4, Sdhc, Sdhd, Sdk1, Sdr16c5, Sds, Sec11a, Sec11c, Sec13, Sec14l1, Sec14l2, Sec14l4, Sec16a, Sec16b, Sec22b, Sec22c, Sec23ip, Sec24a,
Sec24b, Sec24c, Sec24d, Sec31a, Sec61a1, Sec61a2, Sec61b, Sec61g, Sec62, Sec63, Secisbp2, Sectm1b, Seh1l, Selenbp1, Selenof, Selenoh, Selenoi, Selenok, Selenoo, Selenot, Selenow, Sell, Selplg, Sema3a, Sema3b,
Sema3c, Sema3d, Sema3f, Sema3g, Sema4a, Sema4b, Sema4c, Sema4d, Sema4f, Sema4g, Sema5b, Sema6b, Sema6c, Sema6d, Sema7a, Senp1, Senp3, Senp5, Senp6, Senp7, Senp8, Sephs1, Sephs2, Sepsecs, Septin1,
Septin10, Septin11, Septin2, Septin3, Septin4, Septin7, Septin8, Septin9, Serac1, Serbp1, Serf1, Serf2, Sergef, Serinc1, Serinc4, Serinc5, Serp2, Serpina1c, Serpinb12, Serpinb6a, Serpinb6b, Serpinb8, Serpinb9, Serpinb9b, Serpinb9d,
Serpinc1, Serpine2, Serpinf1, Sertad1, Sertad2, Sertad3, Sertad4, Sesn1, Sesn2, Set, Setbp1, Setd1a, Setd2, Setd5, Setd6, Setdb2, Setmar, Setx, Sez6l2, Sf1, Sf3a1, Sf3a2, Sf3a3, Sf3b1, Sf3b2

Transcription factor: Bhlhe40 (basic helix-loop-helix family, member e40)
